# abnormal ear physiology

Organism: Mus musculus
Source: Mouse Genome Informatics, Mammalian Phenotype annotations of single-gene genotypes
Further genes annotated only to more specific terms: 735

any functional anomaly of the ear, not due to an anatomical defect

Genes whose perturbation gives this phenotype (11):
- Cdh23 (cadherin related 23 (otocadherin)): Cdh23<v-Alb>/Cdh23<v-Alb> PMID:11138008; Cdh23<v-2J>/Cdh23<v-2J> PMID:11138008
- Espn (espin): Espn<je>/Espn<je>
- Fgfr1 (fibroblast growth factor receptor 1): Fgfr1<Hspy>/Fgfr1<+> PMID:15630379
- Kcne1 (potassium voltage-gated channel, Isk-related subfamily, member 1): Kcne1<tm1Sfh>/Kcne1<tm1Sfh> PMID:8982171
- Lmna (lamin A): Lmna<Dhe>/Lmna<+> PMID:22819531
- Lrp2 (low density lipoprotein receptor-related protein 2): Lrp2<tm1Her>/Lrp2<+> PMID:17846082
- Myo7a (myosin VIIA): Myo7a<sh1>/Myo7a<sh1> PMID:14198707
- Otog (otogelin): Otog<twt>/Otog<twt> PMID:11178734
- Slc12a2 (solute carrier family 12, member 2): Slc12a2<tm1Ges>/Slc12a2<tm1Ges> PMID:10480906
- Slc4a11 (solute carrier family 4, sodium bicarbonate transporter-like, member 11): Slc4a11<Gt(OST443317)Lex>/Slc4a11<Gt(OST443317)Lex> PMID:19586905
- Tyrp1 (tyrosinase-related protein 1): Tyrp1<B-lt>/Tyrp1<+> PMID:8248019

Identifier: MP:0003878
Parent terms: is a hearing/vestibular/ear phenotype
Child terms with annotated genes: ear inflammation (45); abnormal hearing physiology (701); abnormal hair cell physiology (48); abnormal vestibular system physiology (51); abnormal endolymph physiology (25); abnormal perilymph physiology (1); abnormal blood-inner ear barrier function (2)
